Set: Colitis
Species: Homo sapiens
Database: Harmonizome dataset CTD Gene-Disease Associations
Description: Inflammation of the COLON section of the large intestine (INTESTINE, LARGE), usually with symptoms such as DIARRHEA (often with blood and mucus), ABDOMINAL PAIN, and FEVER. (Experimental Factor Ontology, EFO_0003872)
Link: http://ctdbase.org/detail.go?type=disease&acc=MESH:D003092
Set type: disease
Association: gene-disease associations by manual literature curation
Measurement: association by literature curation

Genes (756):
IFNG, IGF1, NOS2, ADAM17, RELA, IL17A, ALOX5, SIRT1, GHRL, IL1B, MPO, TST, TIMP3, TNF, IL10, GCG, HMOX1, NAMPT, SRC, PTGS2, IL6, NFKBIA, CCL2, VCAM1, ICAM1,
CASP3, MAPK3, VEGFA, AKT1, MAPK1, MMP9, CAT, TGFB1, BCL2, NFE2L2, CXCL8, MMP2, BAX, IL2, NFKB1, CXCL1, PPARG, GSK3B, APP, CXCL2, STAT3, MAPK8, CASP9, CASP8, CXCL10,
CYCS, SOD1, PARP1, CCL3, STAT1, FN1, FASLG, OCLN, IKBKB, ITGAL, CXCR4, HIF1A, MAPK9, FAS, ARG1, JUN, TNFRSF10B, GFAP, GPX1, CYP1A1, NOS3, IL4, IL1RN, TP53, PECAM1,
PLA2G2A, TIMP1, CYP2E1, IL12B, NR3C1, MMP3, SOD2, FOS, HSPA5, AGT, COL1A1, BCL2L1, ABCC2, ADIPOQ, PCNA, TNFSF10, LEP, IL1A, CRP, CDKN1A, SLC2A1, CCND1, CYP3A4, CD36, SP1,
IL18, TJP1, ATF3, DDIT3, TLR4, PDGFB, SREBF1, CEBPB, CREB1, COL1A2, XIAP, GSR, CDK4, TH, NPPB, CTNNB1, IGFBP3, SPP1, BID, TNFRSF1A, ME1, HMGB1, NQO1, PCK1, MMP13,
H2AX, ACTB, EGFR, ATF6, CD14, UCP2, GSTM1, CCL5, CXCL12, TNFSF11, PRKCD, TNFRSF11B, EGR1, PLAU, SMAD3, PTGES, CXCL9, EPO, ADM, BST2, CHUK, LHB, RAF1, ALB, KEAP1,
EDN1, BIRC3, SULF1, CSF2RB, IDO1, MKI67, ST3GAL1, GSTP1, CAPN1, MMP1, CSF2, CCNB1, NCF1, MAPK14, SNCA, INSR, F3, PTEN, BAD, BGLAP, PON2, RB1, BDNF, HGF, CYP1A2,
CPT1A, CAV1, MCL1, CD44, IGF1R, GCLC, FABP4, TIMP2, PPARGC1A, ODC1, RPS6, DUSP1, AIFM1, BCL2A1, CALR, CASP1, CD86, THBD, FASN, RUNX2, LPL, IL13, HSPB1, CEBPA, NR4A1,
CYBA, MYC, JAK2, PTGS1, TLR2, MTOR, CDKN1B, TALDO1, BIRC2, ID1, GSTA2, CFLAR, IRS1, CDK2, MAP2K1, GPX3, TNFRSF1B, BAK1, CCN2, VDR, MGP, NR1H3, NOX4, SELE, GAPDH,
UBE2C, CNR1, G6PD, CRYAB, APOE, PPAT, XBP1, IL12A, E2F1, SLC2A3, SERPINE1, LBP, HRAS, TFRC, ALDH1A1, SLC3A2, STAR, GPAM, IGFBP5, RPS6KB1, S100A9, ASS1, SELP, PPARD, CDH1,
PDGFRB, NFKBIB, MRC1, BIRC5, CASP7, ACAA2, CPT1B, F2, SLC20A1, ACTA2, TYMS, IL33R, CYP17A1, S100A8, SMC4, PRKCB, MT1A, EGF, THBS1, HSPD1, IL6ST, RXRA, KDR, RAC1, ERN1,
CSF1, CYBB, ABCA1, GRB10, MAP2K6, JAK1, VASN, MAP2K2, IRAK1, ACHE, CALB1, CYP3A5, COL3A1, DIABLO, SFTPB, JUNB, IL3, TEK, DUSP10, IL23A, IL5, H2BC5, PON1, PLAT, COLEC12,
EIF4EBP1, LIF, GSN, NDRG1, FOXO1, CYP1B1, BCL3, HSPA4, HMOX2, LTB, IL24, XDH, VIM, DNAJB9, PAX8, CITED2, MMP10, IRF3, GGT1, LCN2, CCL11, IFIT3, OLR1, GPT, SFTPA1,
HSD3B1, TK1, LTBR, POU5F1, FOSB, CASP12, MCM7, ABCG2, NRF1, FOXO3, FOSL1, SLC2A2, IL1R1, AGER, LRRFIP1, SCD, HSP90AA1, LTA, RETN, SELL, CHAT, GBP2, COL18A1, PPARA, CCL7,
POR, SPARC, RGS4, CP, GLI1, NFKB2, LITAF, JUND, AGTR1, DES, CCNA2, BNIP3, APLP2, ARHGDIB, CD40, MMP7, SPHK1, XRCC1, IFNB1, EIF4E, GCLM, HMGCR, TXNRD1, ITGB1, IGFBP4,
GPX2, RARA, ANXA2, BBC3, LDLR, PRKCA, IL1R2, TGFA, CLDN1, TERT, CCNG1, FSHB, ECH1, CDC42, SP4, USP18, PDK1, RRM2, DNMT1, MTF1, LYZ, ANGPT2, ALPI, PRMT1, ITGAM,
CYP2C9, CCN5, PLSCR1, CFTR, ACOX1, INS, LPAR2, CYP11A1, ABCC1, CAPG, TNFAIP6, MUC4, TOP2A, PLEKHO1, TNFSF14, CDK1, SLC2A4, INSIG1, ABCC3, TNFRSF10A, AR, PAICS, TFF3, ATP1A1, GJA1,
HSP90B1, ALPL, AKAP9, PGF, SNAI2, PSMB8, FGF2, ADAMTS4, NUCB2, HNF4A, CKB, CCR2, HES1, ADORA2A, TSC2, FMO5, GNAI2, MMP16, SELENOP, ATF2, COL5A1, CTSB, ITPR1, GSTM3, PPP2CA,
ITGA2, NDUFS3, ID2, CXCL14, MAP2K3, GNRH2, PRAM1, F2RL1, PML, GPX4, CDKN1C, PHLDA1, ABCB1, HSPA1A, MBP, CSF1R, SPTAN1, F2R, GCH1, ITGB2, HLA-F, CTSD, SQSTM1, ITGA2B, BMI1,
AQP3, KLK3, REL, ATP2B1, CTSL, CCNE1, LPIN1, CSTA, BMP2, BMP4, ALDH2, CXCR2, GLRX, COX6B1, PTX3, IRF1, KLF6, DLK1, GOLGA8A, MIF, GSTA4, STAT5A, PER1, CREBBP, TNFRSF11A,
CGB3, CDK6, ADA, COL2A1, TRIM16, CCL20, RRAS, KCNG1, NOP56, HSPA9, CTSS, IFIT1, NEFM, CCL4, FGF1, ATP2A2, UGT1A7, HSPH1, PSEN1, TNFAIP3, RGS2, MRPL15, SCPEP1, ADAM9, PRKCE,
CASP6, FBP1, RELB, RAD51, TFAM, CCPG1, MAPK11, RAD50, EPHX2, RHOA, PTK2, CXCR1, TMT1A, FSCN1, TFAP2A, ADAMTS1, UCP1, ID3, CD9, PTH1R, STAT4, COL6A2, SERBP1, AGRN, DSC2,
NGF, ANXA5, MST1R, HNRNPH2, TRIM15, CBS, ACACA, DLG1, MAP3K7, CASP10, NDUFS1, CORO1A, UQCRC1, ACADS, ABCG1, TGM2, GDNF, DKK1, IRAK2, IFITM3, TXN, AIP, E2F4, IRS2, CKS2,
ACO1, GATA3, UBB, AGR2, CCN1, ATF1, CAV2, SRXN1, NCOA2, RBP1, GRN, EEF1A1, P4HB, CCND3, CYP2C19, ANXA1, KLK1, NIBAN1, CACNA1C, TIMM8A, VDAC1, NCF2, MT3, PRKAA1, MYD88,
MSN, RAMP2, STAT2, CTNNA1, PPP1R15A, NPPA, CLU, MAP3K5, DNAJB4, HLA-DRA, BCS1L, MRPL4, TRAF6, WSB1, SIRPA, FANCD2, HSPA1B, NR1I2, MCM5, ACO2, KL, EGLN1, RAMP1, ADORA3, SERPINB5,
PDLIM7, EPOR, SPON2, AXIN2, MAOA, MUC2, SOCS3, UGT2B28, GCSH, RANBP2, MCCC1, HPCA, CCDC88A, CSRP3, EIF2AK2, SOX2, SERPINB2, MNX1, ANXA3, CXCL5, CYP26A1, NUPR1, PPIF, IFITM1, E2F2,
APBB1, TNFAIP2, OPRK1, ENO1, CCND2, PLAUR, CYP24A1, CXCL11, P4HA1, NDUFA1, TRAF2, PEX3, TRIB3, UGT1A10, HDAC1, SMAD2, TMPRSS2, GADD45A, KLF4, IL2RA, PRRC2C, MRPL49, CPS1, AOC1, GUCY1B1,
CDC6, ATM, SFRP2, SHH, SMAD1, KYNU, GATA2, TFDP1, TBXA2R, TF, PMAIP1, IFRD1, ARG2, FOXA2, PC, NRP1, MSMO1, DDIT4, ABCD3, PTCH1, ANGPT1, PLTP, IL9, TBL1X, MRPL47,
ADIPOR1, PTGES2, POLDIP3, ACADM, EIF2AK3, EIF2S1, MAPKAPK2, POSTN, GPER1, NOTCH1, ZFP36, PDLIM4, TYR, RASSF2, PRTN3, ZFP36L1, UCP3, CGA, LIPE, MMP14, FGFR1, WNT5B, UQCRH, ABHD1, COX7A2,
PBX2, ALAS1, SERPINE2, RELN, NR2F2, CASP4, RFC3, TAGLN, MXD1, FKBP5, HMGCS2, NR1I3, PNPLA2, MYBL2, COL6A1, TPM4, OAT, OSM, SEMA3B, IDH3B, MAPK4, RBL1, EIF5A, GPD2, PLOD2,
CEBPG, LIFR, S100A11, SLC22A6, LRP1, SREBF2
